Transcription factor: FOXI2 (forkhead box I2)
Species: Homo sapiens
Database: ChEA3 tissue library, cervix
Content: genes co-expressed with the factor in samples of this tissue

Co-expressed genes (300):
RP1-20N18.10, FAM74A3, RP11-1396O13.1, CYP2G2P, HMGN2P30, GOLGA2P2Y, OR8B6P, GHRHR, RP11-569D9.5, AC011295.1, CTB-161M19.2, REM1, RP11-98F19.1, AC104389.32, NKX2-2, OR8B1P, OR5H8, MOXD2P, AC006115.6, DGKK, AC073464.7, OR2A42, HMGN2P20, AC007389.1, FAM25C,
RP11-1281K21.2, RP11-32B5.2, ADAM6, RP11-727A23.8, DCDC2C, HMGN2P47, RP11-192I24.1, RP11-656G20.1, AC125634.1, RP11-335G20.7, NUTF2P3, TRAJ53, RP11-464D20.2, COX7BP2, MUC5B, OR7E12P, RP3-511B24.5, RP11-583F24.7, TRAV8-3, BEND3P2, XXBAC-B33L19.15, HHATL, CR392000.1, DBH, IGKV1D-13,
R3HDM2P1, RP11-576N17.3, OR4A40P, IGHD, OR7E106P, AC007677.2, RP11-241F15.7, TMEM229A, TEX12, AC007228.8, RP11-218C23.1, PRR13P1, AC007283.4, DEFA5, RP11-231I13.2, VWFP1, AC018804.6, RP11-351O2.2, TPTE2, RP11-241I20.5, OR51B5, SPNS3, OR7E66P, CTD-2007N20.1, LRRC9,
RP11-475I24.9, GPR55, CLEC14A, MRPS6P2, CALML3, RHOXF1P1, CTD-2207L17.1, BTG1P1, RP11-294C11.3, OR3A2, CKS1BP7, RP11-157L3.6, C3orf85, IGKV6-21, RPL23AP49, ST13P10, GLYATL1P1, ENPP7P5, TCL1B, FEZF2, KDM4E, ENPP7P2, RP11-143N13.3, RP11-58C22.1, RP4-803A2.2,
SPATA20P1, IGF2, HLA-W, RP11-100G15.12, RP1-302G2.5, IGKV1-6, CASQ2, ENPP7P14, IGLV3-12, LRCOL1, RP11-506K19.1, HMGB1P35, RP11-502M1.1, FAM135B, IGHE, IGKJ3, RP4-809F18.1, MS4A15, SIGLEC17P, MRAP, TPBGL, RP11-231C14.6, RASA4DP, TMEM191B, MYBPC1,
OR8T1P, IGHEP2, YWHAEP7, FOXS1, RP11-74M13.5, RP11-294C11.9, WFIKKN2, FIGNL2, RP11-403P17.5, PRAC2, PDE4DIPP4, TSSK1B, GRIFIN, RP11-132M7.2, CTB-16J4.1, CROCC2, RP11-613H2.1, RAB40AL, RP11-322N21.2, RP11-17M15.2, NIPA2P1, LINC02881, TRAJ54, FAM238A, NOS2,
PARP4P3, NUP210P3, LILRP2, AC213203.1, RP11-83J16.3, CALCB, ATE1OSP, RP11-986G18.3, RP11-466P24.5, HCG22, SLC7A4, TFF3, HMGB3P20, HSFY2, ITLN2, AC007237.2, FAM25EP, AC144568.4, RNY4P13, RPS21P4, RP11-322E11.6, FAM90A1, CTD-2666L21.1, LINC02572, KRTAP7-1,
RFX4, SMIM35, AC131097.4, CRNN, OR5H6, RP11-402G3.5, RP11-1036E20.7, FER1L6, TRPC5OS, DIRC3, RP5-877J2.1, SAA2-SAA4, SNRPCP9, C1QTNF9, AC130709.1, OR52V1P, OR51C1, PGBD4P3, PFN1P10, FXYD6, CSNK2A3, SPDYE15, AC012501.3, ANKFN1, DSG1,
OR7E101P, RP11-392E22.5, RP11-123K3.4, SYNPR, CYP4F24P, IGSF22, KRTAP5-2, TRIOBP, CFAP99, ENDOU, GOLGA8M, RP11-369J21.13, HNRNPA1P76, PNOC, OR5AH1P, AC009120.3, AC055876.1, RNF186, NRXN1, SYT14P1, MUCL3, GPAA1P1, RBBP4P2, RAB44, FOXD3,
AC244489.1, AC016582.2, RP11-182J1.14, VPS11, MUC3A, PFN1P3, RP11-346J10.2, RPL23AP52, OR5BT1P, FAM86FP, FAM3D, GRM5, CEACAM20, RP11-301M17.1, RP11-166N6.3, RP11-505K9.4, GS1-259H13.13, RP11-206L10.8, OR10G2, SPDYE18, RPL13AP25, TRGV1, RP11-686G8.1, CH17-385C13.2, GUCY2C,
OR7E13P, SSPOP, RP3-401D24.1, ALDH3B2, CCDC196, RP11-382B18.5, RP11-404P21.9, THBS4, KCNK4, ENPP7P4, PGAM2, TMC3, PLAC9, IGKJ2, MIPEPP3, RAB6C-AS1, ENO4, RP11-144C15.1, DES, RP11-6B6.3, LDC1P, AF011889.5, RP11-236F9.2, HOXA6, CSPG4P11,
SMIM10L2A, PRSS51, MRPL35P3, ADIRF, RP13-726E6.2, ACSM1, ZP3RP, RP11-119D9.4, BLID, PFN1P4, H3-7, SEC16B, RP11-266K4.1, RFLNA, RP11-65B7.2, TUBA3D, NKX6-2, TBC1D26, CRHBP, PTCHD3P1, RP11-23J9.6, RSU1P3, CAVIN2, GPR79P, IGHJ6
